ZFP69B (ZFP69 zinc finger protein B)
Homo sapiens, TransmiR v3, ChIP-seq

Level 1: binding at a predicted promoter (39):
hsa-mir-10a, hsa-mir-12136, hsa-mir-1231, hsa-mir-1293, hsa-mir-1302-10, hsa-mir-1302-3, hsa-mir-1302-5, hsa-mir-1303, hsa-mir-150, hsa-mir-22, hsa-mir-26b, hsa-mir-3137, hsa-mir-3185, hsa-mir-3194, hsa-mir-330, hsa-mir-3942, hsa-mir-4256, hsa-mir-4310, hsa-mir-4486, hsa-mir-4516, hsa-mir-4659a, hsa-mir-4667, hsa-mir-4669, hsa-mir-4726, hsa-mir-4734,
hsa-mir-4793, hsa-mir-484, hsa-mir-5191, hsa-mir-5194, hsa-mir-548e, hsa-mir-548v, hsa-mir-6124, hsa-mir-613, hsa-mir-624, hsa-mir-6506, hsa-mir-6859-2, hsa-mir-7109, hsa-mir-8055, hsa-mir-942

Level 2: binding at a promoter supported by high-throughput data (26):
- hsa-mir-1180
- hsa-mir-1236
- hsa-mir-1244-1
- hsa-mir-3127
- hsa-mir-3659
- hsa-mir-4427
- hsa-mir-4663
- hsa-mir-4691
- hsa-mir-4797
- hsa-mir-499a
- hsa-mir-5582
- hsa-mir-5585
- hsa-mir-648
- hsa-mir-6719
- hsa-mir-6809
- hsa-mir-6823
- hsa-mir-6859-3
- hsa-mir-6866
- hsa-mir-6868
- hsa-mir-6877
- hsa-mir-7113
- hsa-mir-941-1
- hsa-mir-941-2
- hsa-mir-941-3
- hsa-mir-941-4
- hsa-mir-941-5
